Organism: Homo sapiens
Source: ChEA3 tissue library, skin
Content: genes co-expressed with the factor in samples of this tissue

Co-expressed genes (300):
ZNF137P, CYCSP39, COP1P1, SDHCP4, ATP5F1AP8, RP11-434I12.5, RP11-1281K21.2, RP11-10A2.1, IGHVIII-44, RP13-313G19.2, POLR3KP2, GAPDHP52, PPAN-P2RY11, HDGFL1, SNX18P1Y, USP35, MLLT1, TSPY5P, GTF3AP5, CHAT, CH17-13I23.2, SNX18P26, SZRD1, AC087499.7, CCDC106,
OR3A3, UQCRHP2, ARHGDIA, C16orf90, RP11-810P12.6, AC023347.2, OR4A10P, RP11-137P24.5, RP11-164N20.2, RP4-657M3.2, OR4A41P, PLA2G12AP2, RPL12P45, FTLP18, RP1-90J4.2, MTND2P3, FRG2GP, RP11-338C15.2, RAB11FIP3, CEACAMP4, OR5K4, CROCCP1, PPP1R9B, U2AF2, GDI1,
GXYLT1P6, MGAT4B, CTU2, CIZ1, OR1G1, GFRA4, RP11-350J20.9, RP11-460B17.1, RP11-77B22.1, FAM90A8, OR9I3P, OR4F7P, FAM86MP, BAG6, ZNF777, IGFALS, OR7E116P, SCAF1, AC006987.4, PRKCSH, RP13-395E19.4, KRT18P34, INPPL1, ZNF205, HSF1,
KRT8P42, CALM3, CEP131, LRRC45, FAM86LP, RNF40, OR10R2, SRRT, NKX3-2, MTND1P6, WIZ, CENPB, RAB5C, KHSRP, MTSS2, ZNF653, GNL1, KRT18P48, WIZP1, MAZ, MBD3, RP11-438J1.1, PPP6R1, RAB1B, PSMC1P6,
IRAK1, TM4SF5, ATXN7L3, AC006987.6, CLUHP10, SSBP4, AKT1, TMEM198, RP11-343C2.11, PTMS, CTB-50L17.10, VN2R3P, PKN3, HNRNPLP1, SF3A2, LHB, RBPJP2, SGTA, ZNF787, CTD-2183H9.3, ATAD3A, ARL2BPP4, TSSK5P, ENO1P2, RAB35,
CLASRP, ENPP7P2, SORBS3, CTC-281F24.5, RAI1, ZC3H18, RP11-757O6.4, KLC2, LMF2, FMC1-LUC7L2, CH507-254M2.5, PRKACA, ELK1, AKT1S1, RP11-74K11.1, PTCHD3P2, GSK3A, PCGF2, MAPKAPK2, MYO9B, OR7E87P, LRRC73, FOXD4L6, OR2F1, PRRC2A,
TAB1, PRPF19, MAF1, SART1, RAD23BP2, CICP16, FBXW11P1, SHKBP1, CLPTM1L, CDK16, FKBP8, SF3A1, CHERP, AC006449.1, AC006449.2, LL0XNC01-240C2.1, NEURL4, CFAP141, SAFB, ATN1, ZBTB45, HDGF, FAM27E2, FOXP4, TSSK6,
MTA1, GRINA, USF2, CTDNEP1, PPP1R12C, HMGB3P13, TBKBP1, SUPT5H, RTEL1, GNB1, BAX, HNRNPUL2, CCNJL, HSD17B1P1, ISY1-RAB43, RANBP3, SF3B4, SF1, CIC, ZNF358, ZC3H7B, CICP18, ZNF428, GNA11, HNRNPUL1,
SEPTIN9, ZNF705CP, FAM50A, FZR1, SENP3, WASH7P, RP4-740C4.5, CASR, RP11-486M3.2, GTPBP6, RP11-72K17.1, HOXD4, LSM14B, CFL1, INO80E, YKT6, CDC37, STRN4, LONP1, SNRNP70, CPSF1, PPP1R2P2, CCDC154, CCDC188, UBTF,
SMARCB1, GMEB2, PES1, ZNF865, DUX4L33, RP11-21C4.4, RBMXL2, MAP2K2, RABL6, HIRA, TRABD, NSMF, HCG4P3, RBM42, SELENON, GYS1, UROC1, CRTAP, AC103564.6, RP11-603B24.2, RP11-690C23.5, DAPK3, LRP3, CRTC1, BAHCC1,
ATXN2L, MRPL12, HGS, KCTD17, RP11-22B23.1, TMEM184B, ARHGAP33, MTND1P5, FTH1P27, CNOT3, ADAM24P, SNAPC2, SIGLEC21P, CUEDC1, MEPCE, MCAT, AP000567.27, HLA-S, RP11-955H22.4, SERPINA2, RP11-640A1.4, NRL, SLC4A2, TMUB1, SNAPC5P1,
RP11-44N17.2, KLF16, MTND5P4, OR51A9P, CTD-2027G2.1, RP11-505P4.5, DEFB113, RP11-118M12.2, CLUHP8, LRRC14, RP11-109E12.4, HSFX1, CHMP1AP1, AATF, IGHVIII-20-2, CD2BP2, OR4A2P, PHC2, DHX37, ATG4B, CHD3, RP11-776A13.2, AC005178.1, RALY, NUCB1

Transcription factor: FOXD4 (forkhead box D4)
